Organism: Arabidopsis thaliana
Source: Gene Ontology annotations
Aspect: biological process
Evidence codes: IBA biological aspect of ancestor; IGI genetic interaction; IMP mutant phenotype

Genes annotated directly (5):
- ARF1A1C (Ras-related small GTP-binding family protein): involved in, IMP PMID:24369434
- AT1G23070 (organic solute transporter ostalpha protein (DUF300)): involved in, IBA
- AT1G77220 (organic solute transporter ostalpha protein (DUF300)): acts upstream of or within, IGI with LAZ1 PMID:29288738 | involved in, IBA
- LAZ1 (organic solute transporter ostalpha protein (DUF300)): acts upstream of or within, IGI with AT1G77220 PMID:29288738 | involved in, IBA
- VAMP714 (vesicle-associated membrane protein 714): involved in, IMP PMID:33454983; IBA

Further genes annotated to more specific terms (31):
ACT7, ALA3, AT1G10180, AT1G10385, AT1G15130, AT1G50730, AT1G55830, AT1G71300, AT2G27900, AT3G60860, AT4G02030, AT5G12350, DAW1, EHD1, EXO84B, NSF, POK, RABA4B, SEC15A, SEC15B, SEC3A, SEC3B, SEC8, SYP41, SYP42,
SYP43, SYTA, VPS35A, VPS35B, VPS35C, VPS54

GO term: vesicle-mediated transport to the plasma membrane
The directed movement of substances to the plasma membrane in transport vesicles that fuse with the plasma membrane by exocytosis.
Identifier: GO:0098876
Parent terms: is a vesicle-mediated transport; is a localization within membrane
Child terms with annotated genes: Golgi to plasma membrane transport (17); endocytic recycling (14)
